Organism: Mus musculus
Source: Gene Ontology annotations
Aspect: molecular function
Evidence codes: IBA biological aspect of ancestor; IEA electronic annotation; ISO sequence orthology; ISS sequence or structural similarity

Genes annotated directly (5):
- Tnni1: enables, IBA
- Tnni2: enables, IBA
- Tnni3: enables, IBA; IEA; ISO
- Tnnt2: enables, ISS; IBA; ISO
- Tnnt3: enables, IBA; ISO

GO term: troponin C binding
Binding to troponin C, the calcium-binding subunit of the troponin complex.
Identifier: GO:0030172
Parent terms: is a cytoskeletal protein binding
